neuropsychological
Homo sapiens, Harmonizome dataset GeneRIF Biological Term Annotations

Set type: biological term
Association: gene-biological term associations from literature-supported statements describing functions of genes
Measurement: association by literature curation

Genes (25):
- APOE (apolipoprotein E)
- APP (amyloid beta precursor protein)
- CLOCK (clock circadian regulator)
- COMT (catechol-O-methyltransferase)
- DAOA (D-amino acid oxidase activator)
- DBH (dopamine beta-hydroxylase)
- DRD2 (dopamine receptor D2)
- DRD4 (dopamine receptor D4)
- ERCC1 (ERCC excision repair 1, endonuclease non-catalytic subunit)
- FMR1 (fragile X messenger ribonucleoprotein 1)
- FYN (FYN proto-oncogene, Src family tyrosine kinase)
- GNMT (glycine N-methyltransferase)
- GRN (granulin precursor)
- GSTP1 (glutathione S-transferase pi 1)
- GTF2IRD2 (GTF2I repeat domain containing 2)
- HAX1 (HCLS1 associated protein X-1)
- KCNH2 (potassium voltage-gated channel subfamily H member 2)
- KIAA0319 (KIAA0319)
- MAOA (monoamine oxidase A)
- MCM5 (minichromosome maintenance complex component 5)
- PRKN (parkin RBR E3 ubiquitin protein ligase)
- PRNP (prion protein (Kanno blood group))
- SELP (selectin P)
- SLC6A3 (solute carrier family 6 member 3)
- SLC6A4 (solute carrier family 6 member 4)
